Phenotype: chemical compound accumulation: increased (asparagine)
Species: Saccharomyces cerevisiae S288C
Database: Saccharomyces Genome Database phenotype annotations
Parent terms: is a chemical compound accumulation: increased

Genes whose perturbation gives this phenotype (102):
- RNR4 (ribonucleotide-diphosphate reductase subunit RNR4): null, systematic mutation set PMID:27693354
- MDJ1 (Mdj1p): null, systematic mutation set PMID:27693354
- RPL21A (60S ribosomal protein eL21 RPL21A): null, systematic mutation set PMID:27693354
- PEP8 (retromer subunit PEP8): null, systematic mutation set PMID:27693354
- MTC5 (Mtc5p): null, systematic mutation set PMID:27693354
- LYS14 (Lys14p): null, systematic mutation set PMID:27693354
- MRPL32 (mitochondrial 54S ribosomal protein bL32m MRPL32): null, systematic mutation set PMID:27693354
- DCC1 (Dcc1p): null, systematic mutation set PMID:27693354
- BFR1 (Bfr1p): null, systematic mutation set PMID:27693354
- YKE2 (tubulin-binding prefolding complex subunit YKE2): null, systematic mutation set PMID:27693354
- CSE2 (Cse2p): null, systematic mutation set PMID:27693354
- UMP1 (Ump1p): null, systematic mutation set PMID:27693354
- IKI1 (Elongator subunit IKI1): null, systematic mutation set PMID:27693354
- ATG36 (Atg36p): null, systematic mutation set PMID:27693354
- MSE1 (glutamate--tRNA ligase MSE1): null, systematic mutation set PMID:27693354
- SFA1 (bifunctional alcohol dehydrogenase/S-(hydroxymethyl)glutathione dehydrogenase): null, systematic mutation set PMID:27693354
- VPS35 (retromer subunit VPS35): null, systematic mutation set PMID:27693354
- SLM4 (Slm4p): null, systematic mutation set PMID:27693354
- UME6 (DNA-binding transcriptional regulator UME6): null, systematic mutation set PMID:27693354
- LST7 (Lst7p): null, systematic mutation set PMID:27693354
- PUS7 (pseudouridine synthase PUS7): null, systematic mutation set PMID:27693354
- RPS10A (40S ribosomal protein eS10 RPS10A): null, systematic mutation set PMID:27693354
- MDM10 (Mdm10p): null, systematic mutation set PMID:27693354
- ORM2 (sphingolipid homeostasis protein ORM2): null, systematic mutation set PMID:27693354
- YNR005C: null, systematic mutation set PMID:27693354
- SNX4 (Snx4p): null, systematic mutation set PMID:27693354
- ECM31 (3-methyl-2-oxobutanoate hydroxymethyltransferase): null, systematic mutation set PMID:27693354
- RPP2B (ribosomal protein P2 RPP2B): null, systematic mutation set PMID:27693354
- YJR114W: null, systematic mutation set PMID:27693354
- YJL027C (uncharacterized protein): null, systematic mutation set PMID:27693354
- YDR524C-B (uncharacterized protein): null, systematic mutation set PMID:27693354
- YKL169C: null, systematic mutation set PMID:27693354
- SKP2 (putative SCF ubiquitin ligase complex subunit SKP2): null, systematic mutation set PMID:27693354
- UGO1 (mitofusin complex protein UGO1): null, systematic mutation set PMID:27693354
- ARG7 (glutamate N-acetyltransferase): null, systematic mutation set PMID:27693354
- HSL7 (protein arginine N-methyltransferase): null, systematic mutation set PMID:27693354
- MTF1 (RNA polymerase specificity factor): null, systematic mutation set PMID:27693354
- ATP23 (putative metalloprotease): null, systematic mutation set PMID:27693354
- MRPL7 (mitochondrial 54S ribosomal protein uL5m MRPL7): null, systematic mutation set PMID:27693354
- SLS1 (Sls1p): null, systematic mutation set PMID:27693354
- GEP4 (phosphatidylglycerophosphatase): null, systematic mutation set PMID:27693354
- ASP1 (asparaginase ASP1): null, systematic mutation set PMID:27693354
- RRG1 (Rrg1p): null, systematic mutation set PMID:27693354
- PRE9 (proteasome core particle subunit alpha 3): null, systematic mutation set PMID:27693354
- FAB1 (1-phosphatidylinositol-3-phosphate 5-kinase): null, systematic mutation set PMID:27693354
- MRPL10 (mitochondrial 54S ribosomal protein uL15m MRPL10): null, systematic mutation set PMID:27693354
- LOC1 (Loc1p): null, systematic mutation set PMID:27693354
- SEH1 (Seh1p): null, systematic mutation set PMID:27693354
- VPS52 (Vps52p): null, systematic mutation set PMID:27693354
- MRPS16 (mitochondrial 37S ribosomal protein bS16m MRPS16): null, systematic mutation set PMID:27693354
- NUM1 (Num1p): null, systematic mutation set PMID:27693354
- CBC2 (nuclear cap-binding protein subunit CBC2): null, systematic mutation set PMID:27693354
- YDJ1 (type I HSP40 co-chaperone YDJ1): null, systematic mutation set PMID:27693354
- DCS1 (5'-(N(7)-methyl 5'-triphosphoguanosine)-(mRNA) diphosphatase): null, systematic mutation set PMID:27693354
- ERJ5 (Erj5p): null, systematic mutation set PMID:27693354
- UAF30 (Uaf30p): null, systematic mutation set PMID:27693354
- MEF2 (mitochondrial elongation factor MEF2): null, systematic mutation set PMID:27693354
- SFP1 (zinc-coordinating transcription factor SFP1): null, systematic mutation set PMID:27693354
- TCO89 (Tco89p): null, systematic mutation set PMID:27693354
- TIM8 (protein transporter TIM8): null, systematic mutation set PMID:27693354
- GTR1 (Rag GTPase GTR1): null, systematic mutation set PMID:27693354
- HTL1 (Htl1p): null, systematic mutation set PMID:27693354
- VPS63 (Vps63p): null, systematic mutation set PMID:27693354
- YTA12 (m-AAA protease subunit YTA12): null, systematic mutation set PMID:27693354
- QRI5 (mitochondrial 37S ribosomal protein mS38 QRI5): null, systematic mutation set PMID:27693354
- FYV6 (Fyv6p): null, systematic mutation set PMID:27693354
- RPL36B (60S ribosomal protein eL36 RPL36B): null, systematic mutation set PMID:27693354
- VPS3 (CORVET complex subunit VPS3): null, systematic mutation set PMID:27693354
- ATP25 (Atp25p): null, systematic mutation set PMID:27693354
- GET2 (GET complex subunit GET2): null, systematic mutation set PMID:27693354
- IWR1 (Iwr1p): null, systematic mutation set PMID:27693354
- SLM5 (asparagine--tRNA ligase SLM5): null, systematic mutation set PMID:27693354
- YPL229W (uncharacterized protein): null, systematic mutation set PMID:27693354
- RPL20B (60S ribosomal protein eL20 RPL20B): null, systematic mutation set PMID:27693354
- SSZ1 (ribosome-associated complex protein SSZ1): null, systematic mutation set PMID:27693354
- LST4 (Lst4p): null, systematic mutation set PMID:27693354
- RTT106 (Rtt106p): null, systematic mutation set PMID:27693354
- EGO2 (Ego2p): null, systematic mutation set PMID:27693354
- YGR219W: null, systematic mutation set PMID:27693354
- FMP25 (Fmp25p): null, systematic mutation set PMID:27693354
- SEA4 (Sea4p): null, systematic mutation set PMID:27693354
- RIM1 (Rim1p): null, systematic mutation set PMID:27693354
- YHR175W-A (uncharacterized protein): null, systematic mutation set PMID:27693354
- TIF4631 (translation initiation factor eIF4G): null, systematic mutation set PMID:27693354
- HCR1 (translation initiation factor eIF3 core subunit j): null, systematic mutation set PMID:27693354
- EFG1 (Efg1p): null, systematic mutation set PMID:27693354
- RIC1 (Ric1p): null, systematic mutation set PMID:27693354
- HEM14 (oxygen-dependent protoporphyrinogen oxidase): null, systematic mutation set PMID:27693354
- SHP1 (protein phosphatase regulator SHP1): null, systematic mutation set PMID:27693354
- TOP1 (DNA topoisomerase 1): null, systematic mutation set PMID:27693354
- BUD23 (18S rRNA (guanine1575-N7)-methyltransferase): null, systematic mutation set PMID:27693354
- IRC19 (Irc19p): null, systematic mutation set PMID:27693354
- MGM101 (Mgm101p): null, systematic mutation set PMID:27693354
- RPL31A (60S ribosomal protein eL31 RPL31A): null, systematic mutation set PMID:27693354
- MEH1 (Meh1p): null, systematic mutation set PMID:27693354
- CMR1 (Cmr1p): null, systematic mutation set PMID:27693354
- YGL188C-A (uncharacterized protein): null, systematic mutation set PMID:27693354
- DEG1 (pseudouridine synthase DEG1): null, systematic mutation set PMID:27693354
- VPS27 (ESCRT-0 subunit protein VPS27): null, systematic mutation set PMID:27693354
- VPS61 (Dubious open reading frame; unlikely to encode a functional protein, based on available experimental and comparative sequence data; not conserved in closely related Saccharomyces species; 4% of ORF overlaps the verified gene RGP1; deletion causes a vacuolar protein sorting defect): null, systematic mutation set PMID:27693354
- DEF1 (DNA damage-responsive RNA polymerase-degradation factor DEF1): null, systematic mutation set PMID:27693354
- RPL16A (60S ribosomal protein uL13 RPL16A): null, systematic mutation set PMID:27693354
